myocarditis pathway
Rattus norvegicus, Rat Genome Database Pathway Ontology annotations

Myocarditis is a condition associated with inflammation of the heart muscle that can have both infectious and non-infectious etiologies, with the former being the primary cause. Viral proteins, once inside the host cells, interfere with the function of host gene and they can either avoid or appropriate host pathways.

Identifier: PW:0001037
Synonyms: myocardial inflammation pathway
Parent terms: is a cardiomyopathy pathway
Evidence codes: IEA electronic annotation

Genes annotated directly: IEA from KEGG (91):
- Abl2 (ABL proto-oncogene 2, non-receptor tyrosine kinase)
- RT1-CE11 (RT1 class I, locus CE11)
- Cd40lg (CD40 ligand)
- RT1-A3 (RT1 class I, locus A3)
- RT1-N3 (RT1 class Ib, locus N3)
- Myh1 (myosin heavy chain 1)
- Ccnd1 (cyclin D1)
- RT1-M4 (RT1 class Ib, locus M4)
- Sgca (sarcoglycan, alpha)
- Myh6 (myosin heavy chain 6)
- Eif4g2 (eukaryotic translation initiation factor 4, gamma 2)
- Cd80 (Cd80 molecule)
- RT1-A2 (RT1 class Ia, locus A2)
- RT1-M6-2 (RT1 class I, locus M6, gene 2)
- Cxadr (CXADR cell adhesion molecule)
- RT1-T18 (RT1 class Ib, locus T18)
- Itgal (integrin subunit alpha L)
- Cyct (cytochrome c, testis)
- Myh7 (myosin heavy chain 7)
- RT1-CE12 (RT1 class I, locus CE12)
- RT1-CE2 (RT1 class I, locus CE2)
- Myh13 (myosin heavy chain 13)
- Myh11 (myosin heavy chain 11)
- Actb (actin, beta)
- Myh14 (myosin heavy chain 14)
- RT1-CE13 (RT1 class I, locus CE13)
- RT1-Bb (RT1 class II, locus Bb)
- RT1-M6-1 (RT1 class I, locus M6, gene 1)
- RT1-CE4 (RT1 class I, locus CE4)
- RT1-M3-1 (RT1 class Ib, locus M3, gene 1)
- RT1-T24-1 (RT1 class I, locus T24, gene 1)
- Lama2 (laminin subunit alpha 2)
- Myh4 (myosin heavy chain 4)
- RT1-Ba (RT1 class II, locus Ba)
- Eif4g1 (eukaryotic translation initiation factor 4 gamma 1)
- RT1-T24-4 (RT1 class I, locus T24, gene 4)
- Myh10 (myosin heavy chain 10)
- Bid (BH3 interacting domain death agonist)
- Casp9 (caspase 9)
- Dag1 (dystroglycan 1)
- RT1-Ha (RT1 class II, locus Ha)
- RT1-Cl (RT1 class Ib, locus Cl)
- RT1-CE10 (RT1 class I, locus CE10)
- RT1-S3 (RT1 class Ib, locus S3)
- RT1-CE3 (RT1 class I, locus CE3)
- RT1-O1 (RT1 class Ib, locus O1)
- RT1-CE15 (RT1 class I, locus CE15)
- Sgcb (sarcoglycan, beta)
- RT1-CE5 (RT1 class I, locus CE5)
- RT1-Da (RT1 class II, locus Da)
- RT1-M2 (RT1 class Ib, locus M2)
- RT1-M1-4 (RT1 class I, locus M1, gene 4)
- RT1-CE1 (RT1 class I, locus1)
- Abl1 (ABL proto-oncogene 1, non-receptor tyrosine kinase)
- Myh9 (myosin, heavy chain 9)
- RT1-DMb (RT1 class II, locus DMb)
- RT1-CE16 (RT1 class I, locus CE16)
- Sgcg (sarcoglycan, gamma)
- Cd86 (CD86 molecule)
- Myh7b (myosin heavy chain 7B)
- Cd55 (CD55 molecule (Cromer blood group))
- Sgcd (sarcoglycan, delta)
- Casp3 (caspase 3)
- RT1-CE14 (RT1 class I, locus CE14)
- Itgb2 (integrin subunit beta 2)
- RT1-M1-2 (RT1 class I, locus M1, gene 2)
- Icam1 (intercellular adhesion molecule 1)
- Eif4g3 (eukaryotic translation initiation factor 4 gamma, 3)
- RT1-Db1 (RT1 class II, locus Db1)
- Myh3 (myosin heavy chain 3)
- Actg1 (actin, gamma 1)
- Cd40 (CD40 molecule)
- RT1-DOa (RT1 class II, locus DOa)
- Rac1 (Rac family small GTPase 1)
- Cd28 (Cd28 molecule)
- Casp8 (caspase 8)
- Myh15 (myosin, heavy chain 15)
- RT1-N1 (RT1 class Ib, locus N1)
- RT1-DOb (RT1 class II, locus DOb)
- Prf1 (perforin 1)
- Myh8 (myosin heavy chain 8)
- RT1-A1 (RT1 class Ia, locus A1)
- Fyn (FYN proto-oncogene, Src family tyrosine kinase)
- RT1-N2 (RT1 class Ib, locus N2)
- Myh2 (myosin heavy chain 2)
- Cycs (cytochrome c, somatic)
- Cav1 (caveolin 1)
- RT1-CE7 (RT1 class I, locus CE7)
- RT1-DMa (RT1 class II, locus DMa)
- RT1-M10-ps1 (RT1 class I, locus M10, pseudogene 1)
- Rac2 (Rac family small GTPase 2)
